# formation of translation preinitiation complex (GO:0001731)

Organism: Homo sapiens
Source: miEAA, GO Annotations indirect mature

microRNAs (280):
hsa-let-7b-5p, hsa-miR-106b-3p, hsa-miR-10a-5p, hsa-miR-10b-3p, hsa-miR-10b-5p, hsa-miR-1178-5p, hsa-miR-1185-5p, hsa-miR-1224-3p, hsa-miR-1233-5p, hsa-miR-124-3p, hsa-miR-1257, hsa-miR-125b-5p, hsa-miR-1262, hsa-miR-1273h-3p, hsa-miR-128-3p, hsa-miR-1281, hsa-miR-1285-3p, hsa-miR-1294, hsa-miR-1302, hsa-miR-1304-3p, hsa-miR-1307-3p, hsa-miR-132-3p, hsa-miR-142-3p, hsa-miR-144-3p, hsa-miR-148a-3p,
hsa-miR-149-5p, hsa-miR-150-5p, hsa-miR-15b-5p, hsa-miR-16-1-3p, hsa-miR-16-5p, hsa-miR-1827, hsa-miR-186-3p, hsa-miR-186-5p, hsa-miR-187-5p, hsa-miR-190a-3p, hsa-miR-1915-3p, hsa-miR-196a-5p, hsa-miR-1976, hsa-miR-204-5p, hsa-miR-2053, hsa-miR-21-5p, hsa-miR-211-5p, hsa-miR-212-3p, hsa-miR-212-5p, hsa-miR-216a-3p, hsa-miR-218-5p, hsa-miR-221-3p, hsa-miR-222-3p, hsa-miR-24-3p, hsa-miR-2467-3p,
hsa-miR-26a-5p, hsa-miR-26b-5p, hsa-miR-27a-3p, hsa-miR-27b-3p, hsa-miR-28-3p, hsa-miR-3065-5p, hsa-miR-30c-5p, hsa-miR-3120-3p, hsa-miR-3149, hsa-miR-3160-3p, hsa-miR-3161, hsa-miR-3183, hsa-miR-3187-3p, hsa-miR-3187-5p, hsa-miR-3199, hsa-miR-323b-5p, hsa-miR-328-5p, hsa-miR-329-3p, hsa-miR-331-3p, hsa-miR-3613-3p, hsa-miR-362-3p, hsa-miR-363-3p, hsa-miR-3657, hsa-miR-365a-5p, hsa-miR-365b-5p,
hsa-miR-3667-5p, hsa-miR-3678-3p, hsa-miR-3679-5p, hsa-miR-3680-5p, hsa-miR-3681-3p, hsa-miR-3688-5p, hsa-miR-3689a-5p, hsa-miR-3689b-5p, hsa-miR-3689e, hsa-miR-3689f, hsa-miR-371b-5p, hsa-miR-373-5p, hsa-miR-374a-5p, hsa-miR-377-5p, hsa-miR-378a-5p, hsa-miR-380-3p, hsa-miR-383-3p, hsa-miR-3910, hsa-miR-3928-5p, hsa-miR-3929, hsa-miR-3935, hsa-miR-3941, hsa-miR-410-5p, hsa-miR-425-5p, hsa-miR-4252,
hsa-miR-4257, hsa-miR-4276, hsa-miR-4280, hsa-miR-4284, hsa-miR-4287, hsa-miR-4292, hsa-miR-4298, hsa-miR-4308, hsa-miR-4316, hsa-miR-4435, hsa-miR-4438, hsa-miR-4446-5p, hsa-miR-4448, hsa-miR-4453, hsa-miR-4454, hsa-miR-4469, hsa-miR-4470, hsa-miR-4474-3p, hsa-miR-4477b, hsa-miR-4478, hsa-miR-4485-5p, hsa-miR-4487, hsa-miR-4495, hsa-miR-4501, hsa-miR-451b,
hsa-miR-4529-5p, hsa-miR-4538, hsa-miR-4635, hsa-miR-4638-5p, hsa-miR-4639-3p, hsa-miR-4649-3p, hsa-miR-4669, hsa-miR-4685-3p, hsa-miR-4696, hsa-miR-4698, hsa-miR-4701-5p, hsa-miR-4709-3p, hsa-miR-4722-3p, hsa-miR-4722-5p, hsa-miR-4723-3p, hsa-miR-4725-5p, hsa-miR-4726-3p, hsa-miR-4740-3p, hsa-miR-4753-5p, hsa-miR-4757-5p, hsa-miR-4761-5p, hsa-miR-4762-5p, hsa-miR-4772-3p, hsa-miR-4777-3p, hsa-miR-4789-3p,
hsa-miR-4796-3p, hsa-miR-4798-3p, hsa-miR-485-5p, hsa-miR-486-3p, hsa-miR-494-5p, hsa-miR-498-5p, hsa-miR-5000-5p, hsa-miR-5002-5p, hsa-miR-5008-5p, hsa-miR-508-5p, hsa-miR-5100, hsa-miR-511-3p, hsa-miR-5189-5p, hsa-miR-5190, hsa-miR-526b-5p, hsa-miR-542-3p, hsa-miR-545-3p, hsa-miR-548ac, hsa-miR-548ae-3p, hsa-miR-548ah-3p, hsa-miR-548aj-3p, hsa-miR-548am-3p, hsa-miR-548aq-3p, hsa-miR-548bb-3p, hsa-miR-548d-3p,
hsa-miR-548h-3p, hsa-miR-548j-3p, hsa-miR-548s, hsa-miR-548v, hsa-miR-548x-3p, hsa-miR-548z, hsa-miR-558, hsa-miR-561-3p, hsa-miR-568, hsa-miR-569, hsa-miR-5696, hsa-miR-578, hsa-miR-579-3p, hsa-miR-588, hsa-miR-599, hsa-miR-603, hsa-miR-607, hsa-miR-6079, hsa-miR-6086, hsa-miR-6089, hsa-miR-612, hsa-miR-6125, hsa-miR-6134, hsa-miR-615-3p, hsa-miR-616-5p,
hsa-miR-630, hsa-miR-640, hsa-miR-6501-3p, hsa-miR-6508-5p, hsa-miR-6512-3p, hsa-miR-652-3p, hsa-miR-661, hsa-miR-664b-3p, hsa-miR-665, hsa-miR-670-5p, hsa-miR-671-5p, hsa-miR-6715b-3p, hsa-miR-6720-5p, hsa-miR-6727-3p, hsa-miR-6741-3p, hsa-miR-6744-3p, hsa-miR-6747-3p, hsa-miR-6764-5p, hsa-miR-6768-3p, hsa-miR-6769b-3p, hsa-miR-6776-3p, hsa-miR-6777-3p, hsa-miR-6778-3p, hsa-miR-6778-5p, hsa-miR-6790-3p,
hsa-miR-6791-5p, hsa-miR-6806-3p, hsa-miR-6808-5p, hsa-miR-6809-5p, hsa-miR-6813-3p, hsa-miR-6815-5p, hsa-miR-6821-3p, hsa-miR-6828-5p, hsa-miR-6832-3p, hsa-miR-6840-3p, hsa-miR-6843-3p, hsa-miR-6845-3p, hsa-miR-6848-3p, hsa-miR-6849-3p, hsa-miR-6860, hsa-miR-6865-5p, hsa-miR-6867-3p, hsa-miR-6867-5p, hsa-miR-6870-3p, hsa-miR-6878-3p, hsa-miR-6884-5p, hsa-miR-6885-5p, hsa-miR-6890-3p, hsa-miR-6892-5p, hsa-miR-6893-5p,
hsa-miR-6894-5p, hsa-miR-7-5p, hsa-miR-7108-5p, hsa-miR-7110-3p, hsa-miR-7113-3p, hsa-miR-7151-3p, hsa-miR-7159-5p, hsa-miR-7160-5p, hsa-miR-7162-3p, hsa-miR-758-3p, hsa-miR-766-3p, hsa-miR-7703, hsa-miR-7844-5p, hsa-miR-7854-3p, hsa-miR-7856-5p, hsa-miR-7977, hsa-miR-8052, hsa-miR-8062, hsa-miR-8066, hsa-miR-8067, hsa-miR-8485, hsa-miR-877-3p, hsa-miR-888-5p, hsa-miR-891a-3p, hsa-miR-92a-3p,
hsa-miR-939-3p, hsa-miR-940, hsa-miR-944, hsa-miR-95-5p, hsa-miR-98-5p
